Guided entry of tail-anchored proteins complex subunits (GET)
Homo sapiens, HGNC gene groups

Get3/TRC40 function requires an ER receptor, which in yeast consists of the Get1/Get2 heterotetramer and in mammals of the WRB protein (now approved as GET1 in human), homologous to yeast Get1, in combination with CAML (calcium-modulating cyclophilin ligand), which is not homologous to Get2. References: PMID:29021347, PMID:24392163, PMID:27226539.

Identifier: HGNC group 1912
Parent terms: subgroup of Guided entry of tail-anchored proteins associated factors

Members (3):
- CAMLG (calcium modulating ligand)
- GET1 (guided entry of tail-anchored proteins factor 1)
- GET3 (guided entry of tail-anchored proteins factor 3, ATPase)
